Organism: Saccharomyces cerevisiae
Source: YeastEnrichr library PPI Hubs BioGRID 2018
Set type: interaction partners of the named gene

Genes (53):
- MPT5 (Mpt5p)
- SEC22 (SNAP receptor SEC22)
- UBP3 (mRNA-binding ubiquitin-specific protease UBP3)
- ERV41 (Erv41p)
- RPT5 (proteasome regulatory particle base subunit RPT5)
- SEC23 (GTPase-activating protein SEC23)
- ERV25 (Erv25p)
- NAB2 (mRNA-binding protein NAB2)
- SED4 (GTPase-activating protein SED4)
- HSP82 (Hsp90 family chaperone HSP82)
- ERV14 (cornichon family protein)
- ESA1 (NuA4 histone acetyltransferase complex catalytic subunit ESA1)
- SEC31 (Sec31p)
- MMS22 (Mms22p)
- UBC
- RPC82 (DNA-directed RNA polymerase III subunit C82)
- SEC13 (GTPase-activating protein SEC13)
- ATG8 (ubiquitin-like protein ATG8)
- CSE4 (centromeric DNA-binding histone H3-like protein CSE4)
- RPN11 (proteasome regulatory particle lid subunit RPN11)
- IES3 (Ies3p)
- RPN1 (proteasome regulatory particle base subunit RPN1)
- DOA1 (Doa1p)
- BFR1 (Bfr1p)
- DHH1 (DExD/H-box ATP-dependent RNA helicase DHH1)
- GAP1 (amino acid permease GAP1)
- ERV29 (protein ERV29)
- TEM1 (Ras family GTPase TEM1)
- SEC16 (COPII coat assembly protein SEC16)
- SSB2 (Hsp70 family ATPase SSB2)
- EMP24 (Emp24p)
- TVP15 (Tvp15p)
- NEL1 (GTPase-activating protein NEL1)
- CRN1 (coronin)
- SEC24 (COPII subunit SEC24)
- BOS1 (Bos1p)
- TIF4631 (translation initiation factor eIF4G)
- BET1 (Bet1p)
- ATG9 (autophagy protein ATG9)
- SED5 (t-SNARE syntaxin)
- SRO9 (Sro9p)
- SLF1 (Slf1p)
- VPS30 (beclin 1)
- ERV46 (retrograde cargo receptor ERV46)
- SEC12 (Sar family guanine nucleotide exchange factor SEC12)
- VPS34 (phosphatidylinositol 3-kinase VPS34)
- BNI1 (formin BNI1)
- CDC7 (serine/threonine protein kinase CDC7)
- ATG23 (Atg23p)
- HIP1 (histidine permease)
- TLG2 (t-SNARE syntaxin TLG2)
- BRE5 (Bre5p)
- CYC8 (transcription regulator CYC8)

Gene set: SAR1
